# synaptic vesicle docking

Organism: Homo sapiens
Source: Harmonizome dataset GO Biological Process Annotations
Set type: biological process
Association: gene-biological process associations from curated gene annotations
Measurement: association by literature curation

The initial attachment of a synaptic vesicle membrane to the presynaptic membrane, mediated by proteins protruding from the membrane of the synaptic vesicle and the target membrane. (Gene Ontology, GO_0016081)

Genes (8):
- SNAP25 (synaptosome associated protein 25)
- UNC13B (unc-13 homolog B)
- UNC13A (unc-13 homolog A)
- BLOC1S6 (biogenesis of lysosomal organelles complex 1 subunit 6)
- STX1B (syntaxin 1B)
- SYDE1 (synapse defective Rho GTPase activating protein 1)
- SNPH (syntaphilin)
- STX1A (syntaxin 1A)

Link: http://amigo.geneontology.org/amigo/term/GO:0016081
